Organism: Candida albicans SC5314
Source: Candida Genome Database phenotype annotations

Genes whose perturbation gives this phenotype (1):
- JEN1 (Jen1p): null, homozygous diploid, classical genetics PMID:19968788

Phenotype: utilization of carbon source: decreased (pyruvic acid)
Parent terms: is a utilization of carbon source: decreased
